Organism: Mus musculus
Source: NetPath, Enrichment Map gene sets
Note: members projected from human orthologs

Genes (66):
- Abl1 (Abl proto-oncogene 1, non-receptor tyrosine kinase)
- Akt1 (Akt serine/threonine kinase 1)
- Atf2 (activating transcription factor 2)
- Cblb (Cbl proto-oncogene b)
- Cdk2 (cyclin dependent kinase 2)
- Cltc (clathrin heavy chain)
- Crk (Crk proto-oncogene, adaptor protein)
- Crkl (Crk like proto-oncogene, adaptor protein)
- Csf2rb2 (colony stimulating factor 2 receptor, beta 2, low-affinity (granulocyte-macrophage))
- Eif4ebp1 (eukaryotic translation initiation factor 4E binding protein 1)
- Ep300 (E1A binding protein p300)
- Epor (erythropoietin receptor)
- Ezr (ezrin)
- Fes (Fes proto-oncogene, tyrosine kinase)
- Fgr (FGR proto-oncogene, Src family tyrosine kinase)
- Fyn (Fyn proto-oncogene, Src family tyrosine kinase)
- Grap (GRB2-related adaptor protein)
- Grb7 (growth factor receptor bound protein 7)
- Gsk3b (glycogen synthase kinase 3 beta)
- Gys1 (glycogen synthase 1, muscle)
- Hck (Hck proto-oncogene, Src family tyrosine kinase)
- Hras (Hras proto-oncogene, GTPase)
- Il7r (interleukin 7 receptor)
- Inpp5d (inositol polyphosphate-5-phosphatase D)
- Jak2 (Janus kinase 2)
- Jak3 (Janus kinase 3)
- Jun (Jun proto-oncogene, AP-1 transcription factor subunit)
- Kit (Kit proto-oncogene receptor tyrosine kinase)
- Kitl (kit ligand)
- Mad2l1 (MAD2 mitotic arrest deficient-like 1)
- Mapk1 (mitogen-activated protein kinase 1)
- Mapk12 (mitogen-activated protein kinase 12)
- Mapk14 (mitogen-activated protein kinase 14)
- Mapk8 (mitogen-activated protein kinase 8)
- Matk (megakaryocyte-associated tyrosine kinase)
- Mitf (melanogenesis associated transcription factor)
- Msn (moesin)
- Mtor (mechanistic target of rapamycin kinase)
- Pik3ca (phosphatidylinositol-4,5-bisphosphate 3-kinase catalytic subunit alpha)
- Pik3r1 (phosphoinositide-3-kinase regulatory subunit 1)
- Prkca (protein kinase C, alpha)
- Prkcb (protein kinase C, beta)
- Ptpn11 (protein tyrosine phosphatase, non-receptor type 11)
- Ptpru (protein tyrosine phosphatase receptor type U)
- Raf1 (Raf1 proto-oncogene, serine/threonine kinase)
- Rasa1 (RAS p21 protein activator 1)
- Rdx (radixin)
- Rela (Rela proto-oncogene, NFKB subunit)
- Rps6ka1 (ribosomal protein S6 kinase A1)
- Sh3kbp1 (SH3-domain kinase binding protein 1)
- Socs1 (suppressor of cytokine signaling 1)
- Socs4 (suppressor of cytokine signaling 4)
- Socs5 (suppressor of cytokine signaling 5)
- Socs6 (suppressor of cytokine signaling 6)
- Sos1 (SOS Ras/Rac guanine nucleotide exchange factor 1)
- Spred1 (sprouty protein with EVH-1 domain 1, related sequence)
- Spred2 (sprouty-related EVH1 domain containing 2)
- Src (src proto-oncogene, non-receptor tyrosine kinase)
- Stat1 (signal transducer and activator of transcription 1)
- Stat5a (signal transducer and activator of transcription 5A)
- Stat5b (signal transducer and activator of transcription 5B)
- Tec (tec protein tyrosine kinase)
- Tnfrsf10b (tumor necrosis factor receptor superfamily, member 10b)
- Was (Wiskott-Aldrich syndrome)
- Wipf1 (WAS/WASL interacting protein family, member 1)
- Yes1 (YES proto-oncogene 1, Src family tyrosine kinase)

Pathway: KitReceptor
